# regulation of mRNA export from nucleus

Organism: Mus musculus
Source: Gene Ontology annotations
Aspect: biological process
Evidence codes: IEA electronic annotation; IMP mutant phenotype; ISO sequence orthology; ISS sequence or structural similarity

Any process that modulates the frequency, rate or extent of the directed movement of mRNA from the nucleus to the cytoplasm.

Genes annotated directly (9):
- Akap8l (A kinase anchor protein 8-like): involved in, ISS; ISO
- Alkbh5 (alkB homolog 5, RNA demethylase): acts upstream of or within, ISS; ISO
- Hhex (hematopoietically expressed homeobox): involved in, ISO
- Iws1 (IWS1, SUPT6 interacting protein): involved in, ISS; IEA; ISO
- Nsun2 (NOL1/NOP2/Sun domain family member 2): involved in, ISS; ISO
- Setd2 (SET domain containing 2): involved in, IEA; ISO
- Thoc2 (THO complex 2): acts upstream of or within, IMP PMID:24315442
- Thoc5 (THO complex 5): acts upstream of or within, IMP PMID:24315442
- Wnk1 (WNK lysine deficient protein kinase 1): involved in, ISS; IEA; ISO

Identifier: GO:0010793
Parent terms: is a regulation of RNA export from nucleus; is a regulation of ribonucleoprotein complex localization
Regulates: regulates mRNA export from nucleus
